long-chain fatty acid omega-hydroxylase activity
Danio rerio, Gene Ontology annotations

Catalysis of the reaction: an omega-methyl-long-chain fatty acid + O2 + reduced [NADPH--hemoprotein reductase] = an omega-hydroxy-long-chain fatty acid + H+ + H2O + oxidized [NADPH--hemoprotein reductase]. A long-chain fatty acid has an aliphatic tail containing 13 to 22 carbons.

Identifier: GO:0102033
Parent terms: is a fatty acid omega-hydroxylase activity
Aspect: molecular function
Evidence codes: IEA electronic annotation

Genes annotated directly (1):
- cyp2u1 (cytochrome P450 family 2 subfamily U member 1): enables, IEA
